Organism: Danio rerio
Source: Gene Ontology annotations
Aspect: molecular function
Evidence codes: IBA biological aspect of ancestor; ISS sequence or structural similarity

Genes annotated directly (5):
- kdm7aa (lysine demethylase 7A a): enables, ISS
- kdm7ab (lysine demethylase 7A b): enables, ISS
- kdm8 (lysine demethylase 8): enables, ISS; IBA
- phf8 (PHD finger protein 8): enables, ISS
- riox1 (ribosomal oxygenase 1): enables, ISS; IBA

Genes annotated directly: enables, IBA (4):
kdm4aa, kdm2aa, kdm2ab, kdm4ab

Further genes annotated to more specific terms (1):
- kdm2bb (lysine demethylase 2B b)

GO term: histone H3K36 demethylase activity
Catalysis of the removal of a methyl group from a modified lysine residue at position 36 of the histone H3 protein. This is a dioxygenase reaction that is dependent on Fe(II) and 2-oxoglutarate.
Identifier: GO:0051864
Synonyms: [histone-H3]-lysine-36 demethylase activity; histone demethylase activity (H3-K36 specific); histone H3-K36 demethylase activity; histone H3-lysine-36 demethylase activity; histone H3-methyl-lysine-36 demethylase activity; histone-lysine (H3-K36) demethylase activity
Parent terms: is a 2-oxoglutarate-dependent dioxygenase activity; is a histone H3 demethylase activity
Child terms with annotated genes: histone H3K36me/H3K36me2 demethylase activity (5)
